# S-(hydroxymethyl)glutathione dehydrogenase (NAD+) activity

Organism: Aspergillus nidulans FGSC A4
Source: Gene Ontology annotations
Aspect: molecular function
Evidence codes: IEA electronic annotation

Catalysis of the reaction: S-(hydroxymethyl)glutathione + NAD+ = S-formylglutathione + NADH + H+.

Genes annotated directly (1):
- ANIA_07632 (bifunctional alcohol dehydrogenase/S-(hydroxymethyl)glutathione dehydrogenase): enables, IEA

Identifier: GO:0106322
Parent terms: is a S-(hydroxymethyl)glutathione dehydrogenase [NAD(P)+] activity
